Organism: Mus musculus (genes given as human orthologs)
Source: Harmonizome dataset MPO Gene-Phenotype Associations
Set type: phenotype
Association: gene-phenotype associations from phenotyping studies of knockout mice
Measurement: association by various assays depending on phenotype

Genes (7):
- ADORA3 (adenosine A3 receptor)
- MB (myoglobin)
- NOS1 (nitric oxide synthase 1)
- NOS3 (nitric oxide synthase 3)
- NT5E (5'-nucleotidase ecto)
- TIMP4 (TIMP metallopeptidase inhibitor 4)
- TRPV1 (transient receptor potential cation channel subfamily V member 1)

Gene list: abnormal coronary flow rate
aberrant rate of blood flow in the blood vessels supplying the heart (Mammalian Phenotype Ontology, MP_0003021)
Link: http://www.informatics.jax.org/searches/Phat.cgi?id=MP:0003021
